Organism: Homo sapiens
Source: Rat Genome Database disease ontology annotations
Evidence codes: IAGP association of genotype and phenotype

Genes annotated directly (1):
- LAMA3 (laminin subunit alpha 3): IAGP from ClinVar; IAGP from OMIM; IAGP from ClinVar PMID:10366601; 2 more

Disease: Junctional Epidermolysis Bullosa 2A, Intermediate
Identifier: DOID:9001245
Synonyms: intermediate junctional epidermolysis bullosa 2A; JEB2A; Junctional Epidermolysis Bullosa 2A, Generalized Intermediate; Junctional Epidermolysis Bullosa 2A, Non-Herlitz Type
Parent terms: is a junctional epidermolysis bullosa non-Herlitz type
